calcium/calmodulin-dependent protein kinase activity
Schizosaccharomyces pombe, Gene Ontology annotations

Calmodulin-dependent catalysis of the reactions: ATP + a protein serine = ADP + protein serine phosphate; and ATP + a protein threonine = ADP + protein threonine phosphate. This activity require the presence of calcium-bound calmodulin.

Identifier: GO:0004683
Synonyms: Ca2+/CaM-dependent kinase activity; calcium- and calmodulin-dependent protein kinase activity; calmodulin regulated protein kinase activity; calmodulin-dependent protein kinase activity
Parent terms: is a protein serine/threonine kinase activity
Aspect: molecular function
Evidence codes: IBA biological aspect of ancestor; IDA direct assay; IEA electronic annotation; ISS sequence or structural similarity

Genes annotated directly (3):
- cmk1 (calcium/calmodulin-dependent protein kinase Cmk1): enables, IDA PMID:10617667; IEA; IBA
- cmk2 (MAPK-activated protein kinase Cmk2): enables, IEA
- ssp1 (calcium/calmodulin-dependent (CaMKK) protein kinase Ssp1): enables, ISS PMID:19371376
